Gene set: HP_ANTIPHOSPHOLIPID_ANTIBODY_POSITIVITY
Species: Homo sapiens
Database: MSigDB 2026.2.Hs, Human Phenotype Ontology
Description: Antiphospholipid antibody positivity. The presence of circulating autoantibodies to phospholipids. [https://orcid.org/0000-0002-0736-9199]
Exact source: HP:0003613

Members (20):
- CASP10 (caspase 10)
- DNASE1 (deoxyribonuclease 1)
- TREX1 (three prime repair exonuclease 1)
- CTSA (cathepsin A)
- PRKCD (protein kinase C delta)
- PLD4 (phospholipase D family member 4)
- FCGR2A (Fc gamma receptor IIa)
- FAS (Fas cell surface death receptor)
- TRAF3 (TNF receptor associated factor 3)
- STING1 (stimulator of interferon response cGAMP interactor 1)
- ADA2 (adenosine deaminase 2)
- STAT1 (signal transducer and activator of transcription 1)
- NOTCH3 (notch receptor 3)
- FCGR2B (Fc gamma receptor IIb)
- DEF6 (DEF6 guanine nucleotide exchange factor)
- SAT1 (spermidine/spermine N1-acetyltransferase 1)
- STAT4 (signal transducer and activator of transcription 4)
- IRAK1 (interleukin 1 receptor associated kinase 1)
- FASLG (Fas ligand)
- SPP1 (secreted phosphoprotein 1)
